Transcription factor: NFATC2 (nuclear factor of activated T cells 2)
Species: Homo sapiens
Database: DoRothEA
Confidence scale: A (highest, curated) to E (lowest, predicted from motifs or co-expression)

Confidence A, positive mode of regulation (10):
IL5, IL2, FOXP3, IL4, CSF2, TERT, IFNG, CDK4, EGR3, CD40LG
